von Willebrand's disease
Mus musculus, Alliance of Genome Resources disease annotations

A hemophilia that is a hereditary abnormality which slows the blood clotting process. It arises from a qualitative or quantitative deficiency of von Willebrand factor (vWF), a multimeric protein that is required for platelet adhesion.

Identifier: DOID:12531
Synonyms: Angiohemophilia; angiohemophilias; HEREDITARY VON WILLEBRAND DISEASE; Vascular Hemophilia; Vascular Hemophilias; vascular pseudohemophilia
Parent terms: is a hemophilia; is a blood platelet disease; is a Inherited Blood Coagulation Disease; is a Coagulation Protein Disorders
Child terms with annotated genes: von Willebrand's disease 1 (4); von Willebrand's disease 2 (4); von Willebrand's disease 3 (1); platelet-type bleeding disorder 3 (1)
Evidence codes: IEA electronic annotation; TAS traceable author statement

Associated genes (2):
- F3 (coagulation factor III, tissue factor): implicated via orthology, IEA based on F3 (Hsa)
- Vwf (Von Willebrand factor): implicated, TAS (Vwf<tm1.1Vhf>) PMID:30565388 | implicated via orthology, IEA based on VWF (Hsa), Vwf (Rno)

Further genes annotated to more specific terms (5):
F8, Gp1ba, Itga2, Itga2b, Plat
